# MIS12/MIND type complex

Organism: Saccharomyces cerevisiae S288C
Source: Gene Ontology annotations
Aspect: cellular component
Evidence codes: IBA biological aspect of ancestor; IDA direct assay; IEA electronic annotation; IPI physical interaction

A multiprotein kinetochore subcomplex that binds to centromeric chromatin and forms part of the outer kinetochore. It helps to recruit outer kinetochore subunits that will bind to microtubules. In humans, it consists of MIS12, DSN1, NSL1 and PMF1.

Genes annotated directly (4):
- DSN1 (MIND complex subunit DSN1): part of, IDA PMID:14633972; IPI PMID:20723757; IEA; IBA
- MTW1 (MIND complex subunit MTW1): part of, IDA PMID:14633972; IPI PMID:20723757; IBA
- NNF1 (MIND complex subunit NNF1): part of, IDA PMID:14633972; IPI PMID:20723757; IEA; IBA
- NSL1 (MIND complex subunit NSL1): part of, IDA PMID:14633972; IPI PMID:20723757; IBA

Identifier: GO:0000444
Synonyms: MIND complex
Parent terms: is a outer kinetochore
